Organism: Danio rerio
Source: Gene Ontology annotations
Aspect: molecular function
Evidence codes: IBA biological aspect of ancestor; IEA electronic annotation

Genes annotated directly (2):
- ubtf (upstream binding transcription factor): enables, IBA
- rrn3: contributes to, IBA | enables, IEA

GO term: RNA polymerase I general transcription initiation factor activity
A general transcription initiation factor activity that contributes to transcription start site selection and transcription initiation of genes transcribed by RNA polymerase I. Factors required for RNA polymerase I transcription initiation include upstream activation factor (UAF), core factor (CF), TATA binding protein (TBP) and RRN3. In all species characterized, RNA polymerase I transcribes a large polycistronic transcript that is processed into several mature rRNAs (3 or 4 depending on the species), including the large subunit rRNA (28S in humans), the small subunit rRNA (18S in humans), as well as one or two additional smaller rRNAs (the 5.8S rRNA in humans). In most species, this large rRNA transcript is the sole product of RNA polymerase I. However there are rare exceptions, such as Trypanosoma brucei, where RNA polymerase I also transcribes certain mRNAs.
Identifier: GO:0001181
Synonyms: general RNA polymerase I transcription factor activity; RNA polymerase I transcription general initiation factor activity
Parent terms: is a general transcription initiation factor activity
